# NELF complex

Organism: Xenopus laevis
Source: Gene Ontology annotations
Aspect: cellular component
Evidence codes: IEA electronic annotation

A complex of five proteins, designated NELF-A, -B, -C, -D, and -E in human, that can physically associate with RNP polymerase II to induce transcriptional pausing.

Genes annotated directly (2):
- nelfe.L (negative elongation factor complex member E L homeolog): part of, IEA
- nelfe.S (negative elongation factor complex member E S homeolog): part of, IEA

Identifier: GO:0032021
Synonyms: negative elongation factor complex
Parent terms: is a transcription elongation factor complex
